Gene set: Abnormal Viscerocranium Morphology MP:0005274
Species: Mus musculus
Database: Enrichr library MGI Mammalian Phenotype Level 4 2024
Set type: genes associated with a phenotype
Resource: http://www.informatics.jax.org/

Genes (13):
- Hyal2 (hyaluronoglucosaminidase 2)
- Rpgrip1l (Rpgrip1-like)
- Tcof1 (treacle ribosome biogenesis factor 1)
- Dlx6 (distal-less homeobox 6)
- Coro1c (coronin, actin binding protein 1C)
- Disp1 (dispatched RND transporter family member 1)
- Flnb (filamin, beta)
- Chtop (chromatin target of PRMT1)
- Lrp2 (low density lipoprotein receptor-related protein 2)
- Fgfr1 (fibroblast growth factor receptor 1)
- Apaf1 (apoptotic peptidase activating factor 1)
- Mnt (max binding protein)
- Dlx5 (distal-less homeobox 5)
